Curated Gene Ontology annotations of one organism
Evidence codes: IDA direct assay

FMN binding (molecular function, GO:0010181)
- DAPPUDRAFT_205384 (Iodotyrosine deiodinase): enables, IDA PMID:24153409

iodotyrosine deiodinase activity (molecular function, GO:0140616)
- DAPPUDRAFT_205384: enables, IDA PMID:24153409

Organism: Daphnia pulex
